# abnormal splenocyte apoptosis

Organism: Mus musculus
Source: Mouse Genome Informatics, Mammalian Phenotype annotations of single-gene genotypes

deviation in the number of spleen cells undergoing programmed cell death

Genes whose perturbation gives this phenotype (1):
- Casp9 (caspase 9): Casp9<tm1Mak>/Casp9<tm1Mak> PMID:9708736

Further genes annotated to more specific terms (18):
Slc40a1, Ncoa3, Bcl2, Mtor, Wt1, Braf, Trp53, Usp4, Mlf1, Nfkb2, Steap3, Klf13, Bcl2l11, Eef1e1, Tlx1, Polb, Ets1, Nfe2l2

Identifier: MP:0009340
Synonyms: abnormal spleen cell apoptosis
Parent terms: is a abnormal apoptosis; is a abnormal splenocyte physiology
Child terms with annotated genes: increased splenocyte apoptosis (10); decreased splenocyte apoptosis (8)
